LINC00242 (long independently transcribed non-coding RNA 242)
Homo sapiens, LncTarD

Positively regulated targets (1):
- FOXC1 (forkhead box C1): Gastric cancer, ceRNA(miR-141), cell proliferation(+);cell invasion(+);cell migration(+);angiogenesis(+); PMID 32587479
